# Gamma/Delta T Cells (id:248)

Organism: Homo sapiens
Source: Enrichr library HuBMAP ASCT plus B augmented w RNAseq Coexpression
Set type: marker genes of a cell type
Resource: https://hubmapconsortium.github.io/ccf-asct-reporter/

Genes (103):
CD3E, GNLY, ITK, PRF1, TBX21, TNFSF8, TRBV2, SIRPG, TRAV17, CCL5, GIMAP1, TRBV20-1, CLEC2D, UBASH3A, ID2, GIMAP4, CD6, ZNF831, GZMK, TRGV10, CD40LG, ARHGAP9, GZMB, PTPRC, KLRF1,
ZNF683, CD3G, CD247, CTSW, SLA2, CD53, KLRD1, CST7, JAML, CD300A, GBP5, FASLG, CD3D, PTGDR, TRBC1, ITGAL, SASH3, TRBV7-9, TRAC, TAGAP, XCL2, SH2D1A, AOAH, CD244, GPR65,
CYTIP, P2RY10, IL18RAP, SNX20, C16orf54, TRBV7-2, CD28, TRBV5-1, TRAV13-1, CD52, NCR3, IL2RG, CD96, GZMA, TRAF3IP3, TRAT1, TRAV12-3, GZMM, SLA, CD5, GZMH, KLRB1, GRAP2, ICOS, GIMAP5,
CD8B, ZAP70, GPR171, TRGC2, SCML4, GIMAP7, PYHIN1, TRAV4, TRBV29-1, IL10RA, CD2, FCRL6, KLRK1, TRBV19, TRDV1, THEMIS, CD48, TRDC, C11orf21, TIGIT, TRAV14DV4, TRAV12-2, DOK2, CXCR3, NKG7,
SLAMF6, BIN2, LCP2
